Organism: Homo sapiens
Source: miEAA, GO Annotations indirect mature

microRNAs (96):
- hsa-miR-1253
- hsa-miR-302b-3p
- hsa-miR-580-3p
- hsa-miR-5571-5p
- hsa-miR-6791-3p
- hsa-miR-519a-3p
- hsa-miR-4696
- hsa-miR-555
- hsa-miR-128-3p
- hsa-miR-216b-5p
- hsa-miR-520c-3p
- hsa-miR-335-5p
- hsa-miR-129-1-3p
- hsa-miR-4687-5p
- hsa-miR-6770-5p
- hsa-miR-302e
- hsa-miR-4451
- hsa-miR-30b-5p
- hsa-miR-577
- hsa-miR-365a-5p
- hsa-miR-6747-3p
- hsa-miR-1229-5p
- hsa-miR-7-5p
- hsa-miR-6809-5p
- hsa-miR-1200
- hsa-miR-4295
- hsa-miR-8073
- hsa-miR-544b
- hsa-miR-3529-5p
- hsa-miR-4775
- hsa-miR-16-5p
- hsa-miR-6829-3p
- hsa-miR-3123
- hsa-miR-1301-3p
- hsa-miR-301b-3p
- hsa-miR-4670-3p
- hsa-miR-379-5p
- hsa-miR-301a-3p
- hsa-miR-4722-3p
- hsa-miR-520e-3p
- hsa-miR-6077
- hsa-miR-4650-3p
- hsa-miR-4475
- hsa-let-7a-5p
- hsa-miR-454-3p
- hsa-miR-222-3p
- hsa-miR-520d-3p
- hsa-miR-619-3p
- hsa-miR-339-5p
- hsa-miR-1225-3p
- hsa-miR-130a-3p
- hsa-miR-4799-5p
- hsa-miR-7851-3p
- hsa-miR-20a-3p
- hsa-miR-3666
- hsa-miR-193b-3p
- hsa-miR-31-5p
- hsa-miR-3925-5p
- hsa-miR-4536-5p
- hsa-miR-520b-3p
- hsa-miR-372-3p
- hsa-miR-365b-5p
- hsa-miR-519c-3p
- hsa-miR-21-5p
- hsa-miR-708-5p
- hsa-miR-615-3p
- hsa-miR-660-3p
- hsa-miR-4279
- hsa-miR-1303
- hsa-miR-302a-3p
- hsa-miR-125b-5p
- hsa-miR-1976
- hsa-miR-26b-5p
- hsa-miR-375-3p
- hsa-miR-6779-3p
- hsa-miR-484
- hsa-miR-302d-3p
- hsa-miR-221-5p
- hsa-miR-520a-3p
- hsa-miR-519b-3p
- hsa-miR-320a-3p
- hsa-miR-302c-3p
- hsa-miR-4324
- hsa-miR-6079
- hsa-miR-6727-3p
- hsa-miR-3128
- hsa-miR-6869-5p
- hsa-miR-93-3p
- hsa-miR-874-3p
- hsa-miR-223-3p
- hsa-miR-1225-5p
- hsa-miR-129-2-3p
- hsa-miR-3189-3p
- hsa-miR-373-3p
- hsa-miR-130b-3p
- hsa-miR-149-5p

microRNA set: mitochondrial DNA metabolic process (GO:0032042)
